Structure: ventral pallium
Species: Mus musculus
Database: Alliance of Genome Resources curated wild-type expression
Identifier: EMAPA:38192
Parent terms: part of pallium
Aspect: anatomical structure

Genes expressed here (21):
- Dbx1 (developing brain homeobox 1): (TS20, RNA in situ) PMID:21368052; (TS20, RNA in situ) PMID:14627641; 1 more
- Dmrt3 (doublesex and mab-3 related transcription factor 3): (TS20, RNA in situ) PMID:41630050
- Dmrta1 (doublesex and mab-3 related transcription factor like family A1): (TS20, RNA in situ) PMID:41630050
- Dmrta2 (doublesex and mab-3 related transcription factor like family A2): (TS20, RNA in situ) PMID:41630050
- Ebf2 (early B cell factor 2): (TS22, RNA in situ) PMID:34321999; (TS20, RNA in situ) PMID:22421355
- Gm16701 (predicted gene, 16701): (TS23, RNA in situ) PMID:33760820; (TS21, RNA in situ) PMID:33760820
- Lhx2 (LIM homeobox protein 2): (TS20, RNA in situ) PMID:14627641
- Mpped2 (metallophosphoesterase domain containing 2): (TS20, RNA in situ) PMID:34170322; (TS23, RNA in situ) PMID:34170322
- Neurod4 (neurogenic differentiation 4): (TS20, RNA in situ) PMID:34170322
- Neurog2 (neurogenin 2): (TS24, RNA in situ) PMID:11050125; (TS20, RNA in situ) PMID:11050125
- Nrg1 (neuregulin 1): (TS20, RNA in situ) PMID:34170322
- Ntn1 (netrin 1): (TS21, RNA in situ) PMID:12421703
- Pax6 (paired box 6): (TS20, RNA in situ) PMID:11050125; (TS21, RNA in situ) PMID:11050125
- Qrfpr (pyroglutamylated RFamide peptide receptor): (TS23, RNA in situ) PMID:34170322; (TS20, RNA in situ) PMID:34170322
- Sema6a (sema domain, transmembrane domain (TM), and cytoplasmic domain, (semaphorin) 6A): (TS21, RNA in situ) PMID:12421703
- Sfrp2 (secreted frizzled-related protein 2): (TS20, RNA in situ) PMID:34170322; (TS23, RNA in situ) PMID:34170322
- Sorl1 (sortilin-related receptor, LDLR class A repeats-containing): (TS26, RNA in situ) PMID:11050125
- Tbr1 (T-box brain transcription factor 1): (TS20, RNA in situ) PMID:11050125; (TS26, RNA in situ) PMID:11050125
- Tfap2c (transcription factor AP-2, gamma): (TS20, RNA in situ) PMID:34170322
- Zbtb20 (zinc finger and BTB domain containing 20): (TS20, RNA in situ) PMID:34170322
- Zcchc12 (zinc finger, CCHC domain containing 12): (TS20, RNA in situ) PMID:34170322; (TS23, RNA in situ) PMID:34170322
